GO term: ubiquitin protein ligase activity
Species: Nakaseomyces glabratus CBS 138
Database: Gene Ontology annotations
Description: Catalysis of the transfer of ubiquitin to a substrate protein via the reaction X-ubiquitin + S = X + S-ubiquitin, where X is either an E2 or E3 enzyme, the X-ubiquitin linkage is a thioester bond, and the S-ubiquitin linkage is an amide bond: an isopeptide bond between the C-terminal glycine of ubiquitin and the epsilon-amino group of lysine residues in the substrate or, in the linear extension of ubiquitin chains, a peptide bond the between the C-terminal glycine and N-terminal methionine of ubiquitin residues.
Identifier: GO:0061630
Synonyms: protein ubiquitination activity; ubiquitin ligase activity
Parent terms: is a ubiquitin-protein transferase activity; is a ubiquitin-like protein ligase activity
Child terms with annotated genes: ubiquitin-ubiquitin ligase activity (1); histone ubiquitin ligase activity (1)
Aspect: molecular function
Evidence codes: IEA electronic annotation

Genes annotated directly: enables, IEA (14):
CAGL0I04576g, CAGL0F07821g, CAGL0M07359g, CAGL0K08052g, CAGL0A03432g, CAGL0H07315g, CAGL0L01947g, CAGL0D02772g, CAGL0G08063g, RBX1, CAGL0J03586g, CAGL0K02013g, CAGL0D03344g, CAGL0H09350g

Further genes annotated to more specific terms (1):
CAGL0J09108g
